DOORS syndrome
Homo sapiens, Alliance of Genome Resources disease annotations

A syndrome characterized by sensorineural deafness, onychodystrophy, osteodystrophy, seizures, and intellectual disability that has material basis in homozygous or compound heterozygous mutation in the TBC1D24 gene on chromosome 16p13.3.

Identifier: DOID:0111627
Synonyms: autosomal recessive deafness-onychodystrophy syndrome; brachydactyly due to absence of distal phalanges; deafness, onychodystrophy, osteodystrophy, and mental retardation syndrome; deafness, onychodystrophy, osteodystrophy, impaired intellectual development, and seizures syndrome; deafness-onychodystrophy-osteodystrophy-intellectual disability-seizures syndrome; deafness-onychodystrophy-osteodystrophy-intellectual disability syndrome
Parent terms: is a autosomal recessive disease; is a sensorineural hearing loss; is a intellectual disability; is a syndrome; is a Malformed Nails; is a Congenital Hand Deformities; is a Craniofacial Abnormalities
Evidence codes: IAGP association of genotype and phenotype; IEA electronic annotation

Associated genes (1):
- TBC1D24 (TBC1 domain family member 24): implicated, IAGP | implicated via orthology, IEA based on sky (Dme)
